Organism: Homo sapiens
Source: ChEA3 tissue library, muscle
Content: genes co-expressed with the factor in samples of this tissue

Co-expressed genes (300):
AC006509.7 EYA1 RPS20P35 RP11-179A10.2 RPS20P2 HTATSF1P1 RP11-290O12.1 CCNI2 AC016700.6 RP11-390K5.1 RP11-24B13.2 SPATA4 RAX Z97634.3 SOX2 SCYL3 RPS23P8 CH507-152C13.3 RPL39P3 RPS6P7 SLC60A2P1 UBXN6 DCD DAPL1 RP11-761N21.2
AC005255.3 RPL41P2 MTND6P10 RP11-1217F2.18 RP11-328L11.1 RP11-113I24.1 SPATA17 CRB1 RP11-694O4.1 MYADML ATOH7 CRABP1 RP11-154D6.2 ZNF333 GARIN2 RP11-358L22.2 PLD5 RGS12 RP11-344L13.1 CTD-2224J9.4 RIT1 RP1-190J20.2 RP11-484L7.1 MMAB MTND6P13
MSR1 RP5-994D16.11 MTND1P23 PAX6 NF1P3 ZNF688 RP6-166C19.22 RGS16 PCDHA1 RBM22P2 RP11-1217F2.17 PLSCR5 AP000619.5 POU4F2 RP13-93L13.2 RP11-354K4.1 HNRNPDP2 RP11-404E12.1 RHD LYPD4 MTND2P6 MIXL1 RP5-928E24.4 AC026271.5 RP11-567B20.2
TBR1 SHH RP11-563H6.1 HNRNPA1P40 FGF19 BEX3 BEX1 RP11-185J20.2 TYR B3GAT2 RP11-331O9.2 AC073055.2 ARHGEF26 RPS29P24 HES5 RP3-468B3.4 CAPN12 CTD-2272G21.1 GCNT4 MTND2P7 CCDC74BP1 RP11-628J14.1 RP11-483E23.3 MT-CYB MC4R
LCMT2 CMB9-22P13.1 CTC-575D19.1 GALP BLOC1S3 GPM6A TAGLN3 PRRG3 MAGEA3 NEUROD1 ZNF397 RFC3P1 RPSAP48 KATNBL1P1 NANOGNBP1 APOBEC3D AMER3 RP4-724P12.2 SRGAP1 EXPH5 NEUROG1 ANKRD13D FEZF1 AP000568.2 SPRR1B
RPS27P18 LHX2 PPM1K MAGEA12 RP11-298E10.1 OR4U1P OTX2 HDHD3 GAGE12H VN1R17P RP11-649E7.8 AC005752.10 FABP7 OR5A1 AGGF1P5 BTN3A2 STPG1 RPL13AP5 IFITM3 CRYBA1 PDE6D SLC3A1 RAB28P1 BCL11A CSAG1
OR4K6P RP11-35D5.4 RP3-416J7.1 MLLT3 AC012497.2 OR7E28P CNNM2 STK31 OR8A3P OR4F5 LARP7P1 RP11-101B14.1 RP11-107P7.2 RP3-499B10.3 RP11-123C21.2 MTCO3P4 SLC26A4 OPRPN LLPHP1 GJD2 PCDHA5 AC112719.1 TRIM77BP NEUROD2 RP11-93O17.2
STK33P1 APOOP1 PTAFR SLC5A2 AC005178.1 PAX5 FABP5P4 LTB4R2 OR4K12P ATP6V1B1 OTX1 RP11-324H7.1 CTD-2521M24.4 VN1R36P DCT RP11-617J18.1 RPL35P5 CELF4 PAQR8 HSPE1P4 OR5W1P MARCKSL1P2 CDC42SE2 RP11-115A15.4 HS3ST1
RP11-325M4.2 TTR RP11-1267H10.3 RP11-814M22.2 MTND6P8 MAGEA2 RP11-691N7.6 RP11-390C19.1 RP11-461G12.2 RP11-1396O13.15 ZNF738 LRRC4C RD3L CRYBB1 PCP4 LIPH AL031601.5 ZNHIT1 TUBBP11 RP4-614C10.4 CTD-2062F14.2 RP11-483E23.9 OR6C3 OLIG3 OR8B2
GS1-345D13.1 MTND6P25 STXBP3 BMPR1B TAAR9 RP11-408E5.4 AC010655.1 IGHVII-65-1 CMAS RAPGEF4 RPS3AP4 OR5T3 ZNF280B IGLJ5 YWHAZP8 OR8V1P RP11-289E15.1 OR6K5P NKAIN3 MTND6P16 OR4K15 AC079922.2 TMED4 NTAN1P2 RP11-120B7.1
RPS3AP6 OR4A44P IGKV3-31 IFITM2 RP11-550A9.1 RIC8B CSAG3 AC010240.3 OR6C74 PCDHB1 RP11-955H22.4 GAP43 RPL21P9 AP000949.1 RP11-274E7.1 RP11-1113C11.2 LRRC69 SIX3 MTND5P21 SPATA8 GTF2IP13 SOX3 OR5J7P XXBAC-BPGBPG34I8.2 RP11-335L23.2
MTND2P4 KRTAP21-3 VN1R31P MTND2P22 SPINT2 TMSB15A RP11-322A17.3 CTC-479C5.12 ZNF286B H3-3A PAN3 MPZL3 INSM1 RP3-474G15.1 OR7E41P SDC3 GCM1 TNFSF13B CEP41 LYRM1 RPL23 FAM107A AL022344.2 MTATP6P4 TMBIM4

Transcription factor: VSX2 (visual system homeobox 2)
